WAY-274537
Homo sapiens, Probes & Drugs

Targets (5):
- ALDH1A1 (aldehyde dehydrogenase 1 family member A1): biochemical pActivity 4.65
- AMPC: biochemical pActivity 6.45
- GAA (alpha glucosidase): biochemical pActivity 5.9
- MAPK1 (mitogen-activated protein kinase 1): biochemical pActivity 5.0
- MAPT (microtubule associated protein tau): biochemical pActivity 4.7
